floor plate development
Sus scrofa, Gene Ontology annotations

The progression of the floor plate over time from its initial formation until its mature state.

Identifier: GO:0033504
Parent terms: is a animal gross anatomical part developmental process; part of neural tube development
Aspect: biological process
Evidence codes: IEA electronic annotation

Genes annotated directly (1):
- FOXB1 (forkhead box B1): involved in, IEA
